microRNA set: regulation of establishment of protein localization
Species: Mus musculus
Database: miEAA, miRPathDB GO Biological process mature

microRNAs (6):
- mmu-miR-151-3p
- mmu-miR-1960
- mmu-miR-206-3p
- mmu-miR-378a-3p
- mmu-miR-378b
- mmu-miR-463-3p
